Compound: HARMINE HYDROCHLORIDE
Species: Homo sapiens
Database: DGIdb

Targets (5):
- RAD54L (RAD54 like): DTC
- NFE2L2 (NFE2 like bZIP transcription factor 2): DTC
- ATAD5 (ATPase family AAA domain containing 5): DTC
- EHMT2 (euchromatic histone lysine methyltransferase 2): DTC
- CXCL8 (C-X-C motif chemokine ligand 8): DTC
